microRNA set: AC007040.7
Species: Homo sapiens
Database: miEAA, NPInter mature

microRNAs (1):
hsa-miR-106a-3p
